Organism: Homo sapiens
Source: GenCC gene-disease validity submissions

Genes (1):
- PHF21A (PHD finger protein 21A): moderate (autosomal dominant, Ambry Genetics); strong (autosomal dominant, Labcorp Genetics (formerly Invitae)) PMID:22770980 PMID:30487643; strong (autosomal dominant, PanelApp Australia) PMID:22770980 PMID:30487643

Disease: intellectual developmental disorder with behavioral abnormalities and craniofacial dysmorphism with or without seizures
Identifier: MONDO:0032883
